Organism: Homo sapiens
Source: Enrichr library PFOCR Pathways 2023
Set type: genes read from a pathway figure of a published paper
Resource: https://pfocr.wikipathways.org/

Genes (13):
- H2-Q2
- TAP1 (transporter 1, ATP binding cassette subfamily B member)
- GM8909
- H2-Q4
- NLRC5 (NLR family CARD domain containing 5)
- H2-Q7
- H2-Q10
- H2-BL
- H2-K1
- GM10499
- H2-Q1
- H2-D1
- H2-Q6

Gene set: PMC5518632 F3
Study: PMC5518632
